congenital generalized lipodystrophy type 4
Rattus norvegicus, Alliance of Genome Resources disease annotations

A congenital generalized lipodystrophy that has material basis in an autosomal recessive mutation of CAVIN1 on chromosome 17q21.2.

Identifier: DOID:0111138
Synonyms: Berardinelli-Seip congenital lipodystrophy type 4, with muscular dystrophy; BSCL4; CGL4; GCL4; generalised congenital lipodystrophy type 4; generalised congenital lipodystrophy with myopathy
Parent terms: is a congenital generalized lipodystrophy
Evidence codes: IEA electronic annotation

Associated genes (1):
- Cavin1 (caveolae associated protein 1): implicated via orthology, IEA based on CAVIN1 (Hsa), Cavin1 (Mmu)
